# HOXD12 (homeobox D12)

Organism: Homo sapiens
Source: ChEA3 tissue library, hematopoietic
Content: genes co-expressed with the factor in samples of this tissue

Co-expressed genes (300):
OR13J1, PRMT5P1, TRAPPC2P5, RP11-73B8.3, RP11-680G24.1, RP11-641A6.8, TMF1P1, RP5-1065J22.4, UBL5P2, OR8B12, RP11-805L22.1, IGLV3-15, RP11-583F24.5, RP11-420H19.2, AC009237.5, MRPS31P1, NDUFB8P2, PRM1, RP11-643N23.1, MTCL1P1, OR5AK1P, DNAJA1P1, OR5B1P, CLEC7A, CTD-2518G19.1,
RPL29P29, PPIAP17, OR13C6P, RP11-463J7.3, IGHVII-26-2, AC092580.2, RP11-310K10.1, RP11-72M10.8, AP001342.1, RP11-347C12.8, CTD-3187F8.12, TNIP2, RP4-640E24.1, RP11-380N8.6, ZNF586, RP5-837O21.2, OR5B15P, ILF2P1, RP5-1053E7.3, AC093063.2, PCP4, ARL2BPP5, CD302, NEK4P3, ITGB7,
IGLV3-7, RP3-412A9.12, UBE2QL1, RP11-407A16.1, TRIM64FP, BHLHA15, SULT2B1, IGLV3-24, SHMT1P1, OR10P1, RP4-668E10.2, TRGC2, UGT2B17, TMEM270, GHSR, TXNDC5, OR2T3, TFAMP2, IGLC1, HEATR5A, NLRP7, IFT172, SCNN1B, CHAMP1, RP11-355I22.8,
RFC3P1, KCNS3, TUBD1, DEFA10P, MYOZ3, OTX2, DUSP9, RP11-973N13.2, RP11-342M1.7, CTD-2028E8.1, RIPPLY3, AMER2, ATP5MC1P8, EMILIN3, RP11-758I14.2, BFAR, ADCY10, MAL2, IGLV2-14, RP5-967N21.2, FEZF1, AC128677.3, RPS10-NUDT3, TRIM37, NKX6-1,
RP5-901A4.4, LHX8, POU5F1, ERN1, OR8B6P, RP11-15E1.6, HOXD13, RP11-310N16.1, RP11-120I21.3, WSCD1, PSAT1, IGLV2-11, NALF2, SMARCAL1, GBX1, SOX14, C2CD4C, SOX2, RP11-320N7.1, LEFTY2, CCNB3P1, RP3-340B19.5, EFNA5, PPIAP1, ATP5MFP3,
GPC3, HORMAD2, CXXC4, MBTPS2, ALDH1L2, AK7, RAX, DCTN3, RBMXL2, HOXC13, RP11-529J17.3, CADM1, AC114812.10, IQCE, IGLL5, AMDHD1, EPB41L4B, KIF1A, ISCA1P4, AP000457.2, OR9P1P, GRAMD4P5, GABRA5, RP1-169I5.4, RBMY3AP,
CNN2P2, PLAAT3, PPM1E, LCE1C, JCHAIN, ZBTB38, EEF1A2, PRIMA1, RP11-758H6.1, RP11-44I10.5, ZNF208, BRD9P1, NIPA2P4, MTCYBP6, CTD-2537L20.1, RP11-192C21.3, ZNF705CP, TMEM82, RP11-737G21.1, RP11-613M5.1, RP5-961K14.1, AC018696.1, RP5-903E17.2, C11orf91, LHFPL4,
PRAMEF26, AC013410.2, RP11-861L17.2, NKX2-2, ADIG, RP11-403B2.3, AC004022.7, CYP11B2, MAGEB18, PPP1R26P5, RBMS1P1, DAZ3, CCNO, GRM3, GRM2, RRAGC, EEF1DP1, GRPEL2P1, LRP4, SMIM10L2A, OR10G8, CTD-2197M16.1, DISP3, RP4-761I2.5, AC034198.7,
PRAMEF27, DMKN, NR2C1, COL2A1, ELOVL4, MAGEA1, ATP2A1, ZNF534, BRIX1P1, SQSTM1P1, GPC4, PKP2, GSTA12P, MYO10, DAZ1, CSPG4P12, GSTA1, THEMIS, SHISA3, ZFR2, IL1RAP, AC007326.1, DENND2B, DEFB121, ZFAT,
ABCD1P5, FAM131C, HOATZ, CFL1P4, PPARA, CT45A7, AC016577.1, RP11-63N3.2, OTUD5, CBY3, RP11-331H2.4, DIP2C-AS1, KRTAP4-2, PRAMEF9, SOX21, PCDH15, AK4P5, RP11-746P2.3, RP11-21I4.3, ZDHHC4P1, NPY4R2, OR52M1, SH3GL2, SLC22A24, PEG10,
EIF4BP6, C2orf81, CLXN, GTF2A1, SHCBP1L, LYSMD4, OR7E111P, IMP3P1, UCHL1, TMEM54, DPPA3P3, KRTAP19-2, DAZ2, ACTL8, OTOP2, AC018892.3, POU3F3, SIGLEC8, LTO1, GNG13, AP000889.1, SCN11A, RP1-151B14.9, RP11-813P10.2, LINGO1,
RP11-472G23.3, PALM3, AC073072.1, RP11-757F18.3, RP11-32B5.4, DCP1B, PTGER3, GOLGA2P7, SALL4P7, CHAF1B, PIWIL1, NAV2, TMEM59L, OR10A7, JSRP1, KBTBD12, CASKIN1, NEGR1, GAPDHP41, EI24P4, MS4A4E, CD28, GPRIN2, TTC34, OR8I1P
